Organism: Homo sapiens
Source: Enrichr library Rare Diseases AutoRIF ARCHS4 Predictions
Set type: genes associated with a disease
Resource: https://amp.pharm.mssm.edu/geneshot/

Genes (200):
EPSTI1, SIGLEC9, SOCS1, LILRB4, NFKB2, PLAUR, C1QC, CHMP4B, DHX58, ACP5, TLR2, ABTB2, LILRB5, KMO, RHOG, OSCAR, CD14, PTPN1, PLEKHO2, PIM3, RASL11A, APOL2, NEURL3, TAP1, FLVCR2,
HCK, DUSP5, LILRB2, SPSB1, PRKCD, FTL, FOLR2, CREG1, CD4, ZNFX1, CD274, SBNO2, TNFSF9, CLCF1, SLC2A6, MSC, CASP5, TNFAIP2, C1QA, TNIP1, PML, CD68, SOCS3, FCGRT, CXCL11,
SLAMF1, LAP3, MAP2K3, TICAM1, BATF2, ACOD1, RNF19B, NPL, KCNN4, NFKB1, TNFRSF1B, SLC15A3, IL1RN, EHD1, IFI35, IL1B, GBP1, MAN2B1, PSAP, RSAD2, TOM1, CCRL2, TNFRSF14, PFKFB3, FFAR3,
IL10, SIRPA, PARP10, MOB3C, PTGS2, LILRB1, ADPRH, LACTB, GPR84, SERPINB2, STAB1, TRIM25, OGFR, ABCD1, IFNGR2, TRAF1, CXCL3, IFIT2, CCR1, IFIH1, CCR5, CCL3L3, OAS2, SRC, CMPK2,
SLC43A2, FTH1, IRF7, GPR132, NIPAL4, MX1, ARID5A, NINJ1, MAPKAPK2, CTSD, RELB, MYO9B, LITAF, INSIG1, BATF, COXFA4L3, C3AR1, SPHK1, CD40, PARP12, SLC43A3, IFI30, UNC93B1, TRIP10, SIGLEC1,
CH507-9B2.1, CEBPB, TYMP, LGMN, MMP19, CD163, ARHGAP31, PLEKHO1, AMPD3, EMILIN2, IL10RA, GRINA, STX11, STAT5A, VAV1, SOD2, S100A11, DUSP2, CAPG, ISG20, CTSL, EHD4, MGAT1, TSPAN33, OASL,
SLAMF7, PLEKHM2, EPOP, METRNL, MX2, IFIT3, RAB7B, GRAMD1A, HELZ2, TNF, PIK3R5, HLA-A, PIK3AP1, IRAK2, GBP2, CCL3, MMP9, ADORA2A, GM2A, IL15RA, ISG15, NFKBIE, RAB35, ELL, PPP1R18,
TMEM51, GRN, PILRA, NPC2, LAMP1, ICAM1, TNIP3, TYROBP, TPRA1, BCL3, TNFAIP8, IL27, CTSB, IRF5, IER3, ATF5, CD80, CTSZ, BCL2A1, OAS1, SQOR, ZC3H12A, RNASE1, LGALS9, DRAM1

Gene list: Nipah virus encephalitis
